Gene list: serine/threonine protein kinase complex (GO:1902554)
Species: Caenorhabditis elegans
Database: WormEnrichr library GO Cellular Component AutoRIF
Set type: genes linked to the term through PubMed papers that mention both

Genes (143):
aak-2, ahr-1, akt-1, atfs-1, atgl-1, bub-1, cdc-42, cdk-1, cdk-4, cdk-8, ceh-23, ceh-36, cep-1, cgh-1, cic-1, cng-3, cnnm-5, cosa-1, crtc-1, cup-5, cyd-1, cyh-1, daf-12, daf-14, daf-15,
daf-16, daf-2, daf-28, daf-3, daf-4, daf-5, daf-7, daf-8, dlk-1, dpy-22, drl-1, dve-1, eat-2, egl-27, egl-4, ets-4, eva-1, F46C5.9, flr-4, fzo-1, fzr-1, gei-17, gpr-1, gsk-3, hal-3,
hif-1, hlh-30, hpo-11, hsp-90, ins-1, ins-11, ins-17, ins-18, ins-4, ins-6, ins-7, isp-1, ist-1, klp-19, klp-7, lab-1, let-19, let-99, lid-1, lig-4, lin-1, lin-35, lin-5, lit-1, lrk-1,
madd-3, madd-4, mdh-1, mdt-15, mel-26, mep-1, mes-1, mom-4, mpk-1, mrp-1, mxl-2, nhr-49, nhr-62, nhr-8, npp-11, par-6, pat-6, pdfr-1, pdr-1, pha-4, pkc-2, pkc-3, plk-1, pmk-1, pmk-3,
pqm-1, rab-7, raga-1, rict-1, rme-1, rsa-1, rsa-2, rsks-1, sbp-1, sek-3, sel-1, sel-11, ser-5, sgk-1, sinh-1, skn-1, skr-5, sma-2, sma-6, smo-1, snx-3, spd-2, spd-5, sta-2, sur-2,
svh-2, syp-2, tax-2, tax-4, tgn-38, toca-1, toca-2, tpxl-1, unc-23, unc-40, unc-6, unc-97, vab-1, wee-1.3, wrm-1, wve-1, xbp-1, ztf-8
